# GOBP_POSITIVE_REGULATION_OF_TRANSLATIONAL_INITIATION

Organism: Homo sapiens
Source: MSigDB 2026.2.Hs, GO biological process

positive regulation of translational initiation

Members (33):
- EIF2B3 (eukaryotic translation initiation factor 2B subunit gamma)
- BOLL (boule RNA binding protein)
- DAZ4 (deleted in azoospermia 4)
- METTL3 (methyltransferase 3, N6-adenosine-methyltransferase complex catalytic subunit)
- DAZ3 (deleted in azoospermia 3)
- AKT2 (AKT serine/threonine kinase 2)
- DHX29 (DExH-box helicase 29)
- NCK1 (NCK adaptor protein 1)
- DAZL (deleted in azoospermia like)
- YTHDF2 (YTH N6-methyladenosine RNA binding protein F2)
- DDX3X (DEAD-box helicase 3 X-linked)
- CCL5 (C-C motif chemokine ligand 5)
- LARP1 (La ribonucleoprotein 1, translational regulator)
- RPS6KB1 (ribosomal protein S6 kinase B1)
- EIF2B5 (eukaryotic translation initiation factor 2B subunit epsilon)
- PRRC2B (proline rich coiled-coil 2B)
- RPS6KB2 (ribosomal protein S6 kinase B2)
- SH3BGRL (SH3 domain binding glutamate rich protein like)
- HABP4 (hyaluronan binding protein 4)
- KHDRBS1 (KH RNA binding domain containing, signal transduction associated 1)
- DAZ2 (deleted in azoospermia 2)
- YTHDF1 (YTH N6-methyladenosine RNA binding protein F1)
- PKP1 (plakophilin 1)
- DNAJC3 (DnaJ heat shock protein family (Hsp40) member C3)
- EIF2B1 (eukaryotic translation initiation factor 2B subunit alpha)
- EIF2B4 (eukaryotic translation initiation factor 2B subunit delta)
- MTOR (mechanistic target of rapamycin kinase)
- EIF2AK4 (eukaryotic translation initiation factor 2 alpha kinase 4)
- YTHDF3 (YTH N6-methyladenosine RNA binding protein F3)
- PPP1R15A (protein phosphatase 1 regulatory subunit 15A)
- UHMK1 (U2AF homology motif kinase 1)
- EIF2B2 (eukaryotic translation initiation factor 2B subunit beta)
- DAZ1 (deleted in azoospermia 1)

Exact source: GO:0045948
